Organism: Homo sapiens
Source: ChEA3 tissue library, innate immunity
Content: genes co-expressed with the factor in samples of this tissue

Co-expressed genes (300):
RP11-481K16.2 HMGN1P15 SPHAR AC124914.3 RP11-265B8.5 RP1-182O16.2 PWWP2AP1 REG3G ARL2BPP10 MGAT2P2 RP11-521D12.4 RGS21 BOLA3P4 AC007967.2 MGAT2P1 RP11-48O20.5 KRT6C RP11-502F1.2 CYP4F9P CTD-2206G10.2 HMGB1P48 MROH3P RHEBP3 CBX3P4 NDUFA3P3
AL022344.2 TPRKBP2 ENPP7P14 HMGB1P37 LGALS13 MAGEB3 RP11-4K3__A.3 DUTP1 GIMAP3P NDUFB4P2 RP11-122L4.2 RP11-408I18.9 LA16C-13E4.3 MTCO1P51 RP11-484D2.3 FAM25BP GOLGA2P4 AC093063.2 C19orf73 C9orf153 REXO1L12P NACAP2 RP11-82O19.2 S100A11P1 ACTP1
RP11-40C6.2 RP11-588L15.1 KRT18P55 RP11-497H16.5 RP11-286H14.4 SERBP1P1 KRT8P33 RP11-1029M24.1 RP4-764D2.1 RP11-814E24.3 RP11-296P7.4 GAGE2E TECTA GUSBP9 ASS1P12 PRAMEF1 RP11-80I15.1 AC069282.6 YBX1P4 RP11-187C18.3 RP11-27I1.4 CD200R1L ENPP7P2 AC145141.1 RP11-548H18.2
MORC1 AC007229.3 PHF7 RP5-1041C10.3 CTD-2647E9.1 RPSAP6 SLFNL1 PPP1R42 CTD-2547E10.3 MARK2P8 CHRNA9 TMEM253 RP11-457M11.6 RP11-325E14.5 RPS15AP16 DEUP1 HNRNPLP2 AC067945.3 OR7E47P RBM22P4 ARMCX5 AC139085.2 NPPA THAP12P7 HNRNPA3P8
MYOZ3 REXO1L6P RP11-77K12.5 UCN TMEM209 DHRS4L1 AC090804.1 ALDOAP2 USP40 EFL1P1 PLA2G5 KANSL3 RPL35P1 VPS33A UGT1A10 TIGD7 USP9YP4 USP32P3 CEP104 HNRNPA1P42 RP11-125H8.1 LA16C-431H6.6 RP1-190J20.2 SELENOV HNRNPA1P15
RP11-1280N14.3 GPATCH1 STK32A PPIAP2 MAP10 RP11-453E17.3 ZNF514 PDSS2 PPIAP33 SLC5A1 CALM2P2 LUZP6 ZNF184 RP11-715J22.1 YWHAZP6 CYP11A1 CLDN18 PPIAP19 SHLD2P3 INSYN2B SCAP RPL7P42 TIMM10B LDHC NOSTRIN
MKRN2OS WI2-89927D4.1 AC243756.1 RP11-798G7.4 FAM86B3P C1QTNF2 RP3-347M6.1 ARGFX ANAPC1 RP11-995C19.2 IFT56 ZNF511-PRAP1 FCRL6 KRT6A RNASEL AC079248.1 ZSCAN20 PPIAP21 RUSF1 APAF1 GTF3C3 MTIF2 RP11-453N18.1 IL5RA TYSND1
PCDHGB8P METTL15 AC004076.7 NANP ANKRD30BP2 PNPLA5 POT1 PPIAL4E SLC22A11 RP11-215A21.2 TECPR1 GPR26 ZNF563 PMCHL2 NTAQ1 ZNF624 DIS3 ASB18 BP-21201H5.1 MTERF1 RP11-317N8.4 OR8S1 RP11-407P18.1 DDX18P1 RP11-849H4.2
NACAP8 RPL32P3 SLC30A8 STX16 BMP3 ACTR3P2 AC068044.1 LOXL4 HUS1 SIKE1 COG1 EXOSC3P1 PLCD4 RP11-536C10.12 TUBA5P UPF3AP2 ODAD1 HNRNPA3P12 TBX6 NPM1P50 MIOX KLHL20 ABRAXAS1 CCDC15 CFL1P1
FBXW12 RP11-599B13.6 POF1B LGALS9B SETDB1 HPS3 ACP7 GS1-124K5.2 CYP21A1P CHRM5 SNX29P1 STAB2 CALHM6 LIN7B CTD-2270N23.1 CTD-2651B20.5 FANCA SLC14A1 ZNHIT3 FAM24B DNAJA1P2 SIGMAR1 L3MBTL1 TUBGCP3 FAM178B
DUX4L35 RP11-440K22.1 CACNB2 IL23R FAM219B FECH RP11-644F5.10 OLAH CTC-308K20.3 NUP43 RPL23AP25 FGFR4 RP11-475E11.9 ERN2 DGKE CH17-64J14.4 TBCK ZBED5 POC5 RP11-226E21.4 ZNF239 ABCA17P TMEM53 PDPK2P ELP3
ANKRD20A8P WDR89 LURAP1 GRM4 MTNAP1 OXNAD1 AK2 UBE4A PMCHL1 AC002429.5 LATS1 ZNF542P ST7L DHX35 SPTLC1 COPS7A ANKRD22 ABCE1 RP11-244H3.4 FPGT MTBP DTD2 IPO5P1 ATPSCKMT RGS22

Transcription factor: JRK (Jrk helix-turn-helix protein)
